Cytidine
Homo sapiens, Harmonizome dataset HMDB Metabolites of Enzymes

A pyrimidine nucleoside in which cytosine is attached to ribofuranose via a beta-N(1)-glycosidic bond. (Chemical Entities of Biological Interest Ontology, CHEBI_17562)

Link: http://www.hmdb.ca/metabolites/HMDB00089
Set type: metabolite
Association: protein-metabolite associations by manual literature curation
Measurement: association by literature curation

Genes (21):
AICDA, APOBEC3A, APOBEC3B, APOBEC3C, APOBEC3D, APOBEC3F, APOBEC3H, CDA, CELF2, GNE, NT5C, NT5C1A, NT5C1B, NT5C2, NT5C3A, NT5E, NT5M, UCK1, UCK2, UCKL1, ZNF638
